Pathway: Ketoprofen Action Pathway
Species: Homo sapiens
Database: SMPDB, Enrichment Map gene sets
Identifier: SMP0000085

Genes (29):
CYP4A11, ALOX12B, ALOX5, LTA4H, CYP2E1, LTC4S, TBXAS1, CYP4F3, CYP2C8, ALOX15B, CYP2B6, GGT1, PTGDS, PTGIS, EPHX2, CBR1, CYP2U1, CYP2J2, PLA2G4B, CYP4F8, PTGES, ALOX12, PTGS1, GPX1, PRXL2B,
AKR1C3, PTGS2, ALOX15, CYP4F2
